Organism: Homo sapiens
Source: ChEA3 tissue library, heart
Content: genes co-expressed with the factor in samples of this tissue

Co-expressed genes (300):
LRRC30, CACNG1, PPDPFL, MYF6, AMPD1, MYH2, MYH1, MYL1, TNNI2, CACNA1S, MYL11, IGFN1, ITIH6, TMOD4, MYBPC2, TNNC2, CLCN1, NEB, MYBPC1, ATP2A1, PPP1R27, SMTNL1, MYLK2, RYR1, AGBL1,
PRKAG3, ART1, DUSP29, UCP3, ARPP21, PFKFB1, STAC3, ATP2B2, SH2D1B, PADI2, TP63, NOS1, SCN4A, SLC36A2, ARX, CIMIP2B, RP11-259P15.4, SLAMF6P1, KLHL40, SALL4P7, SIX1, CALML6, MYOZ1, SLC8A3, PRKCQ,
TMEM52, RP11-390M11.1, CA3, LRRC3B, MYH3, TNNT3, MYH8, CHRNA10, RP11-46I8.4, FHL3, RP5-966M1.6, BOLL, FGF6, UNC13C, USP6, KRT18P62, NEURL1, TBX15, CHRND, ANKRD23, KCNA7, MYOZ3, TMEM233, PLCD4, PA2G4P3,
HNRNPA1P66, RP11-345K20.2, ASB5, HSPA8P6, ADARB2, YIPF7, BIN1, RBM22P1, FBP2, KIAA0408, PHKA1P1, DDIT4L, ALX4, CASTOR3P, ADCY2, MSTN, JPH1, ANKRD39, TNNT1, PYGM, ATP1B4, SNRPGP4, SLN, MYOT, RP11-730A19.5,
CASQ1, MYH15, AF121897.4, VGLL2, ITGB6, DENND2C, RP11-18B3.3, MFSD1P1, CACNB1, BEST3, AGMAT, AC096664.2, FAM181A, HNRNPA1P70, TRIM72, RP11-1042B17.2, ACTN3, CXCR6, STAG3, KERA, AC017028.1, CDHR4, MYF5, GBX1, SERBP1P6,
RP5-1087E8.2, RHOBTB1, RPL18AP3, KRT42P, CDH20, AQP4, CNKSR1, PAX7, TSPYL6, CLTCL1, ELOCP33, KCNT1, ZIC4, ABLIM2, RYR3, CASTOR2, PHKA1, RPL13AP5, PAX3, SDAD1P4, MYOD1, LSMEM1, DIRAS2, RP11-259G18.2, CCNL2P1,
KRTAP9-6, CAPN3, ATP1A4, KLHL41, MYOG, AC069542.1, HDAC4, CHAD, SIX4, APOL5, CCR9, KLHL33, CHRNB1, SYCP1, AC096949.1, TMEM38A, RPS2P46, AC013439.4, SPATA31G1, RP11-497H16.5, MYLK4, CTD-2540L5.9, FLT1P1, PDE4C, SLC38A4,
ASB16, RPL21P122, DYRK1B, MSS51, RPS6P20, RP11-328L11.1, TMCO2, SHROOM2P1, CTRC, CMBL, MAMSTR, HYAL4, KRT17P4, CFAP100, PFKFB3, OR10AD1, RPL18AP2, EGF, IL12RB2, PCNT, RP11-64B16.2, RP11-5N19.3, AL354828.2, MYOC, RP11-528A10.2,
DEPTOR, CTD-2265D6.2, ITGAD, PSMD10P2, RP11-346I3.2, RP11-368J22.2, KNOP1P4, SYPL2, MSANTD1, AC004019.10, CTD-2146O16.1, RPS27P1, RP13-198D9.4, RBM22P2, MRPS21P7, RP11-2I17.1, IGHVII-28-2, RASA4B, TMEM14EP, IL23R, AC073072.1, FLYWCH1P1, ASB4, MAP2K6, MEGF10,
IGHVII-44-3, FEM1A, AC016712.1, CNNM3, CSTL1, DUSP13B, ANGPTL7, RAPSN, ASB12, RNF157, STH, GTF2IP11, AMPD3, AL353898.1, LINGO4, BCL9P1, AC111200.2, GS1-410F4.5, COL4A3, RP3-340B19.5, C14orf39, AC074019.2, IGHVII-20-3, GHR, FAM184B,
GPD1, TRIM7, PKNOX2, GDA, OSBPL6, DDX3P1, MAPT, RASA4, CTD-2651B20.5, AL132640.1, ZBTB16, RP11-1348G14.1, CTB-134H23.3, KCNS3, RP11-486O13.5, LCN8, KLHL34, AC005086.1, AC008914.1, DMRT2, NT5C1A, KIAA1217, CD22, AC004953.1, IZUMO2,
UNGP1, TERB1, AC107081.1, AL645728.1, MLXIP, AC092933.4, HJV, MEF2C, RP11-392A14.9, CDH18, AC136352.3, CTC-224D3.1, RP11-1023L17.2, USF3, C10orf71, DDN, EN1, IQCN, CTC-539A10.7, MAPK12, IAPP, BNIP3P37, RPL36AP33, AMZ2P2, UBAP1L

Transcription factor: LBX1 (ladybird homeobox 1)
